zonula adherens maintenance (GO:0045218)
Drosophila melanogaster, FlyEnrichr library GO Biological Process GeneRIF

Set type: genes linked to the term through PubMed papers that mention both

Genes (20):
Lkb1 crb Cdc42 Patj vn Egfr baz shg Rac1 msk Apc2 Rap1 chic bou Lar spas Magi cno Rho1 sna
